Everted upper lip vermilion
Homo sapiens, DisGeNET, all sources

UMLS: C4023698
Class: Finding

Score 0.1 to 0.3 (12):
- EDA (ectodysplasin A)
- GBA1 (glucosylceramidase beta 1)
- NAA10 (N-alpha-acetyltransferase 10, NatA catalytic subunit)
- AP4M1 (adaptor related protein complex 4 subunit mu 1)
- AP4B1 (adaptor related protein complex 4 subunit beta 1)
- RAI1 (retinoic acid induced 1)
- EDAR (ectodysplasin A receptor)
- AP4S1 (adaptor related protein complex 4 subunit sigma 1)
- AP4E1 (adaptor related protein complex 4 subunit epsilon 1)
- KCNK4 (potassium two pore domain channel subfamily K member 4)
- EDA2R (ectodysplasin A2 receptor)
- EDARADD (EDAR associated via death domain)
